# PCBP3

Organism: Homo sapiens
Source: Harmonizome dataset NURSA Protein-Protein Interactions
Set type: interacting protein
Association: protein-protein associations by co-occurrence of proteins in complexes recovered using IP-MS
Measurement: protein complex by immuno-precipitation followed by mass spectrometry

poly(rC) binding protein 3. This gene encodes a member of the KH-domain protein subfamily. Proteins of this subfamily, also referred to as alpha-CPs, bind to RNA with a specificity for C-rich pyrimidine regions. Alpha-CPs play important roles in post-transcriptional activities and have different cellular distributions. This gene's protein is found in the cytoplasm, yet it lacks the nuclear localization signals found in other subfamily members. Alternative splicing results in multiple transcript variants encoding distinct isoforms. [provided by RefSeq, Jul 2008] (NCBI Entrez Gene Database, 54039)

Genes (3):
HSPA13, RAD51, CFAP100

Link: http://www.ncbi.nlm.nih.gov/gene/54039
